Organism: Danio rerio
Source: FishEnrichr library GO Biological Process 2018
Set type: genes annotated to a Gene Ontology biological process

Genes (28):
LOC100005038, LOC100331508, sept2, septin10, septin12, septin15, septin3, septin4a, septin5a, septin5b, septin6, septin7a, septin7b, septin8a, septin8b, septin9a, septin9b, si:ch211-282j17, si:ch211-285c6, si:ch73-170d6, si:dkey-187j14, si:dkey-201l21, zgc:162239, zgc:171695, zgc:172065,
zgc:172075, zgc:195077, zgc:63587

Gene list: septin ring assembly (GO:0000921)
